Organism: Homo sapiens
Source: Harmonizome
Protein domains predicted for gene products based on sequence similarity to known domain signatures

## Neuroligin-1
Genes: NLGN1

## Lamin Tail Domain
Genes: LMNA, LMNB1, LMNB2, LMNTD1, LMNTD2

## MAP2/Tau projection
Genes: MAP2

## Protein of unknown function DUF4516
Genes: UQCC6

## Protein of unknown function DUF4641
Genes: CXorf49

## Uncharacterised protein C12orf43
Genes: C12orf43

## Protein of unknown function DUF4654
Genes: SRARP

## Neurokinin NK2 receptor
Genes: TACR2

## Steadiness box
Genes: TSG101

## Resistin
Genes: RETN, RETNLB

## Bridging integrator 2
Genes: BIN2

## Cholecystokinin receptor
Genes: CCKAR, CCKBR

## Batten's disease protein Cln3, subgroup
Genes: CLN3

## Protein of unknown function DUF4611
Genes: GON7

## MoaB/Mog domain
Genes: FLAD1, GPHN

## Ataxin-1/HBP1 module (AXH)
Genes: ATXN1, ATXN1L, HBP1

## Proenkephalin B
Genes: PDYN

## Protein of unknown function DUF2414
Genes: NCBP3

## Protein of unknown function DUF3776
Genes: PHF20, PHF20L1

## Glutaredoxin subgroup
Genes: GLRX, GLRX2

## Thrombospondin-3
Genes: THBS3

## KEN domain
Genes: ERN1, ERN2, RNASEL

## Protein of unknown function DUF3437
Genes: PSME4

## Nuclear Testis protein, C-terminal
Genes: NUTM1, NUTM2A, NUTM2B, NUTM2F, NUTM2G

## Agrin NtA domain
Genes: AGRN

## Alpha E-catenin
Genes: CTNNA1

## Domain of unknown function DUF4604
Genes: KIAA1143

## Protein of unknown function DUF3522
Genes: PGAP6, TMEM8B, MYMK

## Peripherin/Plasticin
Genes: PRPH

## TRAPP II complex, Trs120
Genes: TRAPPC9


Collection: InterPro Predicted Protein Domain Annotations
